Gene list: gastric antral vascular ectasia
Species: Homo sapiens
Database: Harmonizome dataset DISEASES Text-mining Gene-Disease Association Evidence Scores
Set type: disease
Association: gene-disease associations from automated text-mining of biomedical literature
Measurement: association by text-mining

Genes (14):
- ELOVL2 (ELOVL fatty acid elongase 2)
- ATP12A (ATPase H+/K+ transporting non-gastric alpha2 subunit)
- ATP4A (ATPase H+/K+ transporting subunit alpha)
- CENPS (centromere protein S)
- CENPB (centromere protein B)
- DDX19B (DEAD-box helicase 19B)
- GAST (gastrin)
- RAF1 (Raf-1 proto-oncogene, serine/threonine kinase)
- CYCS (cytochrome c, somatic)
- ITGB3 (integrin subunit beta 3)
- GSTA3 (glutathione S-transferase alpha 3)
- GSTA2 (glutathione S-transferase alpha 2)
- GSTA4 (glutathione S-transferase alpha 4)
- GSTA1 (glutathione S-transferase alpha 1)
